Organism: Homo sapiens
Source: ChEA3 tissue library, pancreas
Content: genes co-expressed with the factor in samples of this tissue

Co-expressed genes (300):
HCK, MYO1F, LSP1, TYROBP, FGR, FCGR3A, NCF4, WAS, ABI3, GIMAP1, PIK3R5, SLA, NCKAP1L, LRRC25, RCSD1, SIGLEC9, HLA-DPB1, APOL3, CYTH4, ARHGAP9, THEMIS2, AIF1, PTPN6, RASSF2, DOK3,
IRF8, SASH3, GIMAP5, JAML, ARHGEF6, ITGAM, MYO1G, LCP2, HCLS1, CD53, GIMAP6, EVI2B, CYBB, TASL, DOCK2, CALHM6, AKNA, PSTPIP1, C1orf162, MPEG1, APBB1IP, MNDA, SNX20, LILRA1, TIPE2,
MOB3A, C19orf38, SP140, DOCK8, NKG7, CCL14, TAGAP, PHOSPHO1, PTPRC, NCF1, STK10, PTPRCAP, ZEB2, SH2D3C, NHSL2, AQP9, ARHGAP25, AL078584.1, LILRB2, FPR1, TFEC, GPSM3, FCGR1A, PLEK, PIK3CG,
S100A12, AC009950.1, MEFV, NCF2, S100A9, IL16, GIMAP4, HSPA12B, HK3, CASP1, PPP1R16B, GIMAP7, AOAH, CYTIP, SYK, NHERF2, LY86, FYB1, PLEKHO2, GVINP1, FPR2, AC005086.3, GIMAP8, MBNL3, PALMD,
XXBAC-BCX360G3.2, XXBAC-BPG554J19.2, CD48, ERG, LST1, STAP1, ZNF366, MEF2C, BTK, CLEC7A, MATK, FGD3, STK17B, GYPC, MEOX2, IGLL5, FCN1, FCGR3B, CD5L, IKZF1, IRAG2, S100A8, IGHV4-34, C1orf115, CYRIA,
CD37, CD244, ARHGDIB, LYL1, LYN, KLF2, ARHGAP30, HBB, CD2, ARRB2, ZNF75A, TBX21, ZNF831, LRRK2, MS4A7, LAPTM5, TRAF3IP3, CD52, CD300LF, EVI2A, GZMA, INPP5D, GAPT, PRAM1, SNCA,
TMEM71, GBP5, GNLY, CCDC69, FAM107A, IL2RB, FLI1, DOK2, PILRA, BCL11B, HBM, RIPOR2, CEACAM3, RASGRP4, HBA2, FAM78A, GMFG, CTB-133G6.1, HVCN1, GZMB, IRAK3, CST7, CORO1A, GYPA, PARVG,
TXLNB, STX11, PRKCB, ICAM3, GIMAP2, CD3E, BCL2A1, TNFSF8, LCP1, AIM2, RFTN1, NCF1B, SHE, CXCR1, TRBC1, ADGRE3, CLECL1, PREX2, GNA14, CX3CR1, TRGC2, CA1, PROK2, AC013264.1, ZEB1,
CD34, TRIM10, FGL2, KLRB1, POU2F2, EPB41, PTPN22, XXBAC-BPG541D20.6, SPTA1, HLA-DPA1, H4C13, AC079325.6, FABP4, JAK3, SEPTIN6, TAOK3, RXFP2, SIGLEC17P, CR1, CARD8, WIPF1, GZMH, IKZF3, IFI16, TRAC,
ALAS2, IPCEF1, GBP1, FGFBP2, H2AC16, CSK, BIN2, BCL6B, CD300A, C11orf21, SLAMF6, FLACC1, NCF1C, PIK3CD, DISC1, PIP4K2A, CLEC10A, STK4, RP11-75L1.2, CEACAM21, RP11-582E3.4, FNBP1, ADGRE1, SKAP1, CELF2,
PREX1, TRAT1, BANK1, SMAP2, KLF1, CXCR2, PYHIN1, P2RY13, DNASE1L3, RAC2, CD300E, H3C11, CSF2RB, TRIM58, TPO, DEF6, IGKV1-39, ARL11, RASSF3, GAB3, NLRC3, WDFY4, BPGM, SIGLEC7, VAV1,
FHDC1, NFE2, CARD6, UBASH3A, HBA1, DTHD1, H2BC14, ZFP91-CNTF, LILRB3, RAB8A, NCR1, PRF1, NCR3, GPR65, GNGT2, CTB-159G17.4, ZRSR2, OR2W3, PTPRE, NFATC2, SCLT1, HRH2, PRKCQ, ARHGAP15, FMO2

Transcription factor: SPI1 (Spi-1 proto-oncogene)
